# response to methylglyoxal

Organism: Mus musculus
Source: Gene Ontology annotations
Aspect: biological process
Evidence codes: IDA direct assay

Any process that results in a change in state or activity of a cell or an organism (in terms of movement, secretion, enzyme production, gene expression, etc.) as a result of a methylglyoxal stimulus. Methylglyoxal is a 2-oxoaldehyde derived from propanal.

Genes annotated directly (1):
- Sin3a (SIN3 transcription regulator family member A): acts upstream of or within, IDA PMID:17670746

Further genes annotated to more specific terms (6):
- Glo1 (glyoxalase 1)
- Gatd1 (glutamine amidotransferase like class 1 domain containing 1)
- Pnkd (paroxysmal nonkinesiogenic dyskinesia)
- Haghl (hydroxyacylglutathione hydrolase-like)
- Hagh (hydroxyacyl glutathione hydrolase)
- Park7 (Parkinson disease (autosomal recessive, early onset) 7)

Identifier: GO:0051595
Synonyms: response to pyruvaldehyde
Parent terms: is a response to ketone
Child terms with annotated genes: cellular response to methylglyoxal (6)
